Cell type: Mesenchymal cells, Lung
Species: Sus scrofa
Database: singleCellBase
Papers: Single-cell connectomic analysis of adult mammalian lungs
Tissue: Lung

Markers, PMID 31840053 (36):
ACTA2, ARHGAP42, C4B, COL13A1, COL14A1, COL1A1, COL1A2, COL3A1, COX4I2, DCN, ELN, FHL1, GPC3, GPM6A, GPX3, GSN, GUCY1A1, HSD11B1, IFITM3, IGFBP5, IGFBP6, LGALS1, LTBP1, MACF1, MGP,
MSLN, MYH11, NKAIN4, PDE5A, PDZD2, PNLIP, PPP1R14A, SOX5, TAGLN, TRPC6, UPK1B
